# DNA replication, Okazaki fragment processing

Organism: Candida tropicalis MYA-3404
Source: Gene Ontology annotations
Aspect: biological process
Evidence codes: IEA electronic annotation

The DNA metabolic process, occurring during lagging strand synthesis, by which RNA primers are removed from Okazaki fragments, the resulting gaps filled by DNA polymerization, and the ends ligated to form a continuous strand.

Genes annotated directly (1):
- DNA2 (bifunctional ATP-dependent DNA helicase/ssDNA endodeoxyribonuclease): acts upstream of or within, IEA

Identifier: GO:0033567
Parent terms: is a DNA metabolic process; part of lagging strand elongation
